Organism: Homo sapiens
Source: Harmonizome dataset DISEASES Text-mining Gene-Disease Association Evidence Scores
Set type: disease
Association: gene-disease associations from automated text-mining of biomedical literature
Measurement: association by text-mining

Genes (51):
- FLG (filaggrin)
- STS (steroid sulfatase)
- FLG2 (filaggrin 2)
- LORICRIN (loricrin cornified envelope precursor protein)
- TGM1 (transglutaminase 1)
- CDSN (corneodesmosin)
- DSC1 (desmocollin 1)
- NIPAL4 (NIPA like domain containing 4)
- IVL (involucrin)
- SPRR1B (small proline rich protein 1B)
- DSG1 (desmoglein 1)
- SPRR3 (small proline rich protein 3)
- TGM5 (transglutaminase 5)
- KLK7 (kallikrein related peptidase 7)
- GZMK (granzyme K)
- TGM3 (transglutaminase 3)
- GJB4 (gap junction protein beta 4)
- SRRM2 (serine/arginine repetitive matrix 2)
- SULT2B1 (sulfotransferase family 2B member 1)
- GNPTAB (N-acetylglucosamine-1-phosphate transferase subunits alpha and beta)
- ABCA12 (ATP binding cassette subfamily A member 12)
- CASP14 (caspase 14)
- AURKAIP1 (aurora kinase A interacting protein 1)
- CYP4F2 (cytochrome P450 family 4 subfamily F member 2)
- PGD (phosphogluconate dehydrogenase)
- ARSH (arylsulfatase family member H)
- KRT6A (keratin 6A)
- KRT13 (keratin 13)
- ALDOA (aldolase, fructose-bisphosphate A)
- ALDH3A2 (aldehyde dehydrogenase 3 family member A2)
- GJB3 (gap junction protein beta 3)
- KRT4 (keratin 4)
- KRT14 (keratin 14)
- KRT17 (keratin 17)
- SPINK5 (serine peptidase inhibitor Kazal type 5)
- KRT16 (keratin 16)
- TNC (tenascin C)
- CLEC2A (C-type lectin domain family 2 member A)
- KRT10 (keratin 10)
- KLK6 (kallikrein related peptidase 6)
- KRT1 (keratin 1)
- SULT2A1 (sulfotransferase family 2A member 1)
- AGL (amylo-alpha-1,6-glucosidase and 4-alpha-glucanotransferase)
- BGN (biglycan)
- NOG (noggin)
- NPHS2 (NPHS2 stomatin family member, podocin)
- CTRL (chymotrypsin like)
- IKBKG (inhibitor of nuclear factor kappa B kinase regulatory subunit gamma)
- TSLP (thymic stromal lymphopoietin)
- SPARC (secreted protein acidic and cysteine rich)
- DCN (decorin)

Gene list: ichthyosis vulgaris
OMIM mapping confirmed by DO. [SN]. (Human Disease Ontology, DOID_1702)
